MP_ABSENT_EXTRAEMBRYONIC_ECTODERM
Mus musculus, MSigDB 2026.2.Mm, Mammalian Phenotype Ontology

absence of the endoderm layer of the extraembryonic tissue

Exact source: MP:0002583

Members (10):
- Nanog (Nanog homeobox)
- Nf2 (neurofibromin 2)
- Elf5 (E74-like factor 5)
- Nbn (nibrin)
- Chd1 (chromodomain helicase DNA binding protein 1)
- Mapk1 (mitogen-activated protein kinase 1)
- Trim33 (tripartite motif-containing 33)
- Trim59 (tripartite motif-containing 59)
- Smad2 (SMAD family member 2)
- Atad3a (ATPase family, AAA domain containing 3A)
